Set: TG(18:2(9Z,12Z)/24:1(15Z)/18:3(9Z,12Z,15Z))
Species: Homo sapiens
Database: Harmonizome dataset HMDB Metabolites of Enzymes
Link: http://www.hmdb.ca/metabolites/HMDB52614
Set type: metabolite
Association: protein-metabolite associations by manual literature curation
Measurement: association by literature curation

Genes (34):
- APOA1 (apolipoprotein A1)
- APOA4 (apolipoprotein A4)
- APOA5 (apolipoprotein A5)
- APOB (apolipoprotein B)
- APOC3 (apolipoprotein C3)
- APOE (apolipoprotein E)
- CD36 (CD36 molecule (CD36 blood group))
- CEL (carboxyl ester lipase)
- CES1 (carboxylesterase 1)
- CETP (cholesteryl ester transfer protein)
- CPT1A (carnitine palmitoyltransferase 1A)
- CPT1B (carnitine palmitoyltransferase 1B)
- CPT2 (carnitine palmitoyltransferase 2)
- DGAT1 (diacylglycerol O-acyltransferase 1)
- DGAT2 (diacylglycerol O-acyltransferase 2)
- LIPA (lipase A, lysosomal acid type)
- LIPC (lipase C, hepatic type)
- LIPE (lipase E, hormone sensitive type)
- LIPF (lipase F, gastric type)
- LIPG (lipase G, endothelial type)
- LPL (lipoprotein lipase)
- MGLL (monoglyceride lipase)
- MOGAT1 (monoacylglycerol O-acyltransferase 1)
- MOGAT2 (monoacylglycerol O-acyltransferase 2)
- MOGAT3 (monoacylglycerol O-acyltransferase 3)
- MTTP (microsomal triglyceride transfer protein)
- P4HB (prolyl 4-hydroxylase subunit beta)
- PLB1 (phospholipase B1)
- PNLIP (pancreatic lipase)
- PNLIPRP1 (pancreatic lipase related protein 1)
- PNLIPRP2 (pancreatic lipase related protein 2 (gene/pseudogene))
- PNPLA3 (patatin like domain 3, 1-acylglycerol-3-phosphate O-acyltransferase)
- PNPLA4 (patatin like domain 4, phospholipase and triacylglycerol lipase)
- SLC27A1 (solute carrier family 27 member 1)
